edematous brain
Xenopus tropicalis, Xenbase phenotype annotations

Abnormal accumulation of fluid in brain.

Identifier: XPO:0141324
Synonyms: edema in brain; oedema in brain

Genes whose perturbation gives this phenotype (1):
- traf7 (TNF receptor associated factor 7): CRISPR PMID:37043537
